Relations of Homo sapiens TAF6L in MSigDB transcription factor motif sets, through Pathway Commons

TAF6L has its expression controlled by MAX; MYC; SMAD3; SP1.